GO term: calcium ion import across plasma membrane
Species: Rattus norvegicus
Database: Gene Ontology annotations
Description: The directed movement of calcium ions from outside of a cell, across the plasma membrane and into the cytosol.
Identifier: GO:0098703
Synonyms: calcium ion import into cell; calcium ion uptake into cell
Parent terms: is a calcium ion import; is a calcium ion transmembrane import into cytosol; is a inorganic cation import across plasma membrane; is a calcium ion import into cytosol
Aspect: biological process
Evidence codes: IBA biological aspect of ancestor; IDA direct assay; IEA electronic annotation; IMP mutant phenotype; ISO sequence orthology; ISS sequence or structural similarity

Genes annotated directly (12):
- Slc8a2 (solute carrier family 8 member A2): involved in, IDA PMID:17343909; IEA
- Trpv4 (transient receptor potential cation channel, subfamily V, member 4): involved in, IBA; ISO
- Trpm1 (transient receptor potential cation channel, subfamily M, member 1): involved in, ISS; IEA; ISO
- Trpm2 (transient receptor potential cation channel, subfamily M, member 2): involved in, IMP PMID:16651700; ISS; IEA; ISO
- Slc24a2 (solute carrier family 24 member 2): involved in, ISO
- Pawr (pro-apoptotic WT1 regulator): involved in, IDA PMID:18294734
- Trpv5 (transient receptor potential cation channel, subfamily V, member 5): involved in, ISS; IBA; IEA; ISO
- Slc24a4 (solute carrier family 24 member 4): involved in, IEA; ISO
- Trpv6 (transient receptor potential cation channel, subfamily V, member 6): involved in, IMP PMID:10428857; ISS; IBA; IEA; 1 more
- Slc8a3 (solute carrier family 8 member A3): involved in, IDA PMID:17343909; IEA
- Trpv1 (transient receptor potential cation channel, subfamily V, member 1): involved in, IDA PMID:11226139; IMP PMID:15615864; IBA; ISO
- Cacna1c (calcium voltage-gated channel subunit alpha1 C): acts upstream of or within, ISO | involved in, IBA

Genes annotated directly: involved in, IBA (8):
Cacna1a, Cacna1b, Cacna1d, Cacna1e, Cacna1f, Cacna1s, Trpv2, Trpv3
